Organism: Homo sapiens
Source: DISEASES (Jensen lab), experiments channel; confidence from 1 to 5

Genes annotated directly: confidence 1, TIGA (121):
- ABL2 (ABL proto-oncogene 2, non-receptor tyrosine kinase)
- ADAMTS18 (ADAM metallopeptidase with thrombospondin type 1 motif 18)
- ADNP2 (ADNP homeobox 2)
- ADORA2A (adenosine A2a receptor)
- ALG12 (ALG12 alpha-1,6-mannosyltransferase)
- AP5B1 (adaptor related protein complex 5 subunit beta 1)
- ARFGAP2 (ARF GTPase activating protein 2)
- ARL2 (ARF like GTPase 2)
- ATG2A (autophagy related 2A)
- ATG5 (autophagy related 5)
- AXDND1 (axonemal dynein light chain domain containing 1)
- BATF2 (basic leucine zipper ATF-like transcription factor 2)
- BMAL1 (basic helix-loop-helix ARNT like 1)
- C22orf31 (chromosome 22 open reading frame 31)
- C5orf67 (chromosome 5 putative open reading frame 67)
- C8orf74 (chromosome 8 open reading frame 74)
- CAMSAP2 (calmodulin regulated spectrin associated protein family member 2)
- CCDC138 (coiled-coil domain containing 138)
- CCDC57 (coiled-coil domain containing 57)
- CDC42BPG (CDC42 binding protein kinase gamma)
- CFL1 (cofilin 1)
- CKAP2L (cytoskeleton associated protein 2L)
- CRELD2 (CRELD disulfide isomerase 2)
- CRYBA2 (crystallin beta A2)
- CSNK1D (casein kinase 1 delta)
- CSTPP1 (centriolar satellite-associated tubulin polyglutamylase complex regulator 1)
- DDB2 (damage specific DNA binding protein 2)
- DLC1 (DLC1 Rho GTPase activating protein)
- DLG1 (discs large MAGUK scaffold protein 1)
- DUS1L (dihydrouridine synthase 1 like)
- EDAR (ectodysplasin A receptor)
- EDNRA (endothelin receptor type A)
- EHD1 (EH domain containing 1)
- F5 (coagulation factor V)
- FASN (fatty acid synthase)
- FCHO2 (FCH and mu domain containing endocytic adaptor 2)
- FIRRM (FIGNL1 interacting regulator of recombination and mitosis)
- FST (follistatin)
- GGT1-2
- GLI2 (GLI family zinc finger 2)
- GPHA2 (glycoprotein hormone subunit alpha 2)
- GPR25 (G protein-coupled receptor 25)
- GUCD1 (guanylyl cyclase domain containing 1)
- H1-5 (H1.5 linker histone, cluster member)
- H2AC13 (H2A clustered histone 13)
- H2AC14 (H2A clustered histone 14)
- H2AC15 (H2A clustered histone 15)
- H2AC16 (H2A clustered histone 16)
- H2AC17 (H2A clustered histone 17)
- H2BC13 (H2B clustered histone 13)
- H2BC14 (H2B clustered histone 14)
- H2BC15 (H2B clustered histone 15)
- H2BC17 (H2B clustered histone 17)
- H3C10 (H3 clustered histone 10)
- H3C11 (H3 clustered histone 11)
- H3C12 (H3 clustered histone 12)
- H4C11 (H4 clustered histone 11)
- H4C12 (H4 clustered histone 12)
- H4C13 (H4 clustered histone 13)
- IL17REL (interleukin 17 receptor E like)
- IL1A (interleukin 1 alpha)
- IL1B (interleukin 1 beta)
- IL37 (interleukin 37)
- IL5 (interleukin 5)
- INAVA (innate immunity activator)
- KIF21B (kinesin family member 21B)
- KREMEN1 (kringle containing transmembrane protein 1)
- LARGE1 (LARGE xylosyl- and glucuronyltransferase 1)
- LGR5 (leucine rich repeat containing G protein-coupled receptor 5)
- LRP4 (LDL receptor related protein 4)
- LRRC75B (leucine rich repeat containing 75B)
- MAP3K1 (mitogen-activated protein kinase kinase kinase 1)
- MAP4K2 (mitogen-activated protein kinase kinase kinase kinase 2)
- MELTF (melanotransferrin)
- MEN1 (menin 1)
- MYEOV (myeloma overexpressed)
- NAV2 (neuron navigator 2)
- NR1H3 (nuclear receptor subfamily 1 group H member 3)
- OVOL1 (ovo like transcriptional repressor 1)
- PACSIN3 (protein kinase C and casein kinase substrate in neurons 3)
- PARD6G (par-6 family cell polarity regulator gamma)
- PARVB (parvin beta)
- PIM3 (Pim-3 proto-oncogene, serine/threonine kinase)
- PINX1 (PIN2 (TERF1) interacting telomerase inhibitor 1)
- PNPLA3 (patatin like domain 3, 1-acylglycerol-3-phosphate O-acyltransferase)
- PNPLA5 (patatin like domain 5, triacylglycerol lipase)
- PPP2R5B (protein phosphatase 2 regulatory subunit B'beta)
- PRAG1 (PEAK1 related, kinase-activating pseudokinase 1)
- PRDM1 (PR/SET domain 1)
- PTPRR (protein tyrosine phosphatase receptor type R)
- PYGM (glycogen phosphorylase, muscle associated)
- RAD50 (RAD50 double strand break repair protein)
- RANBP2 (RAN binding protein 2)
- RASGRP2 (RAS guanyl releasing protein 2)
- RASSF10 (Ras association domain family member 10)
- RP1L1 (RP1 like 1)
- SAMM50 (SAMM50 sorting and assembly machinery component)
- SELE (selectin E)
- SELL (selectin L)
- SELP (selectin P)
- SF1 (splicing factor 1)
- SHB (SH2 domain containing adaptor protein B)
- SLC16A3 (solute carrier family 16 member 3)
- SNRPD3 (small nuclear ribonucleoprotein D3 polypeptide)
- SNX32 (sorting nexin 32)
- SOAT1 (sterol O-acyltransferase 1)
- SOX7 (SRY-box transcription factor 7)
- SPECC1L (sperm antigen with calponin homology and coiled-coil domains 1 like)
- SULT4A1 (sulfotransferase family 4A member 1)
- SYN2 (synapsin II)
- TIMP4 (TIMP metallopeptidase inhibitor 4)
- TNPO1 (transportin 1)
- TRPM7 (transient receptor potential cation channel subfamily M member 7)
- TSPAN8 (tetraspanin 8)
- TTLL8 (tubulin tyrosine ligase like 8)
- TVP23A (trans-golgi network vesicle protein 23 homolog A)
- UPB1 (beta-ureidopropionase 1)
- USP50 (ubiquitin specific peptidase 50)
- USP8 (ubiquitin specific peptidase 8)
- ZBED4 (zinc finger BED-type containing 4)
- ZNRF3 (zinc and ring finger 3)

Genes annotated directly: confidence 2, TIGA (78):
AFG2A ANKRD55 BEST1 BORCS5 CAPN1 CASR CATSPERH CDCA5 CDK5R2 CIB1 CIITA CLEC16A CSTA CYP27A1 DEXI DUSP16 EHBP1L1 FADS1 FADS2 FADS3 FAM162A FAM89B FAU FEN1 FEV
FGF10 GDPGP1 IDH2 IRF1 KAT5 KCNK7 KPNA1 LAMC1 LAMC2 LGR6 LTBP3 LYPLAL1 MAJIN MAP3K11 MIX23 MRPL49 MYRF NAALADL1 NGRN NMNAT2 NUDT6 P4HA2 PCNX3 PDLIM4 PPP1R12B
PRKAG3 RAB3IL1 RELA RNASEH2C SAC3D1 SCYL1 SEMA4B SIPA1 SLC22A4 SLC22A5 SNX15 SPDYC SPRY1 SUGCT SYN3 SYVN1 TIMP3 TM7SF2 TMEM258 TTLL13 UBE2T VPS51 WDR5B WNT10A WNT6
ZFPL1 ZNHIT2 ZNRD2

Term: acne
A sebaceous gland disease characterized by areas of blackheads, whiteheads, pimples, greasy skin, and possibly scarring.
Identifier: DOID:6543
Synonyms: acne varioliformis; acne vulgaris; frontalis acne
Parent terms: is a Acneiform Eruptions; is a sebaceous gland disease
